Gene list: PMC6547838-Table 4.xlsx-Top 20 genes-Table S4 20 Most Regulated Genes In DM-DCs DMPK
Species: Homo sapiens
Database: Enrichr library Rummagene kinases
Study: PMC6547838
Set type: gene sets mined from supplementary tables of open-access papers
Resource: https://rummagene.com/

Genes (12):
- ADORA3 (adenosine A3 receptor)
- C1QA (complement C1q A chain)
- C1QTNF1 (C1q and TNF related 1)
- CD163 (CD163 molecule)
- FCER1A (Fc epsilon receptor Ia)
- IFITM2 (interferon induced transmembrane protein 2)
- IFITM3 (interferon induced transmembrane protein 3)
- MAFB (MAF bZIP transcription factor B)
- MMP12 (matrix metallopeptidase 12)
- MT1X (metallothionein 1X)
- MT2A (metallothionein 2A)
- S100A9 (S100 calcium binding protein A9)
